# protein homooligomerization

Organism: Arabidopsis thaliana
Source: Gene Ontology annotations
Aspect: biological process
Evidence codes: EXP inferred from experiment; IDA direct assay; IEA electronic annotation

The process of creating protein oligomers, compounds composed of a small number, usually between three and ten, of identical component monomers. Oligomers may be formed by the polymerization of a number of monomers or the depolymerization of a large protein polymer.

Genes annotated directly (16):
- AtVEX1 (Nodulin MtN3 family protein): involved in, IDA PMID:24027245; IEA
- COR15A (cold-regulated 15a): involved in, IDA PMID:17384167
- EHD1 (EPS15 homology domain 1): involved in, IDA PMID:18547399; IEA
- EHD2 (EPS15 homology domain 2): involved in, IDA PMID:18547399; IEA
- LEA4-5 (Late Embryogenesis Abundant 4-5): involved in, EXP PMID:29892507
- REF6 (relative of early flowering 6): involved in, IDA PMID:32257379
- SUN1 (SAD1/UNC-84 domain protein 1): involved in, IDA PMID:19807882; IEA
- SUN2 (SAD1/UNC-84 domain protein 2): involved in, IDA PMID:19807882; IEA
- SWEET1 (Nodulin MtN3 family protein): involved in, IDA PMID:24027245; IEA
- SWEET11 (Nodulin MtN3 family protein): involved in, IDA PMID:24027245
- SWEET12 (bidirectional sugar transporter SWEET12-like protein): involved in, IDA PMID:24027245
- SWEET16 (Nodulin MtN3 family protein): involved in, IDA PMID:24027245; IEA
- SWEET17 (Nodulin MtN3 family protein): involved in, IDA PMID:24027245; IEA
- SWEET4 (Nodulin MtN3 family protein): involved in, IDA PMID:24027245; IEA
- SWEET6 (Nodulin MtN3 family protein): involved in, IDA PMID:24027245; IEA
- SWEET8 (Nodulin MtN3 family protein): involved in, IDA PMID:24027245; IEA

Genes annotated directly: involved in, IEA (8):
AT2G24240, FIP2, SWEET3, SWEET7, AT4G30940, AT3G09030, SWEET2, AT5G41330

Further genes annotated to more specific terms (12):
- AT4G00520 (Acyl-CoA thioesterase family protein)
- DHNAT2 (Thioesterase superfamily protein)
- DHNAT1 (Thioesterase superfamily protein)
- AARE (acylaminoacyl-peptidase-like protein)
- AT1G01710 (acyl-CoA thioesterase II)
- MYC2 (Basic helix-loop-helix (bHLH) DNA-binding family protein)
- GAMMA CA2 (gamma carbonic anhydrase 2)
- GAPA (glyceraldehyde 3-phosphate dehydrogenase A subunit)
- GAMMA CA1 (gamma carbonic anhydrase 1)
- GAMMA CA3 (gamma carbonic anhydrase 3)
- HDA15 (histone deacetylase 15)
- MGL (methionine gamma-lyase)

Identifier: GO:0051260
Synonyms: protein homooligomer assembly; protein homooligomer biosynthesis; protein homooligomer biosynthetic process; protein homooligomer formation
Parent terms: is a protein complex oligomerization
Child terms with annotated genes: protein homotetramerization (9); protein homotrimerization (3)
